leukotriene production involved in inflammatory response
Mus musculus, Gene Ontology annotations

The synthesis or release of any leukotriene following a stimulus as part of an inflammatory response, resulting in an increase in its intracellular or extracellular levels.

Identifier: GO:0002540
Parent terms: is a arachidonate metabolite production involved in inflammatory response
Aspect: biological process
Evidence codes: IMP mutant phenotype

Genes annotated directly (2):
- Alox5 (arachidonate 5-lipoxygenase): acts upstream of or within, IMP PMID:9091580
- Alox5ap (arachidonate 5-lipoxygenase activating protein): acts upstream of or within, IMP PMID:10779800; IMP PMID:9091580
